Organism: Saccharomyces cerevisiae
Source: YeastCyc, ConsensusPathDB

Genes (5):
DFG10, NUS1, RER2, SEC59, SRT1

Pathway: dolichol and dolichyl phosphate biosynthesis
